Charcot-Marie-Tooth disease type 2J
Xenopus tropicalis, Alliance of Genome Resources disease annotations

A Charcot-Marie-Tooth disease type 2 characterized by hearing loss and pupillary abnormalities and has material basis in heterozygous mutation in the myelin protein-zero gene (MPZ) on chromosome 1q23.

Identifier: DOID:0110157
Synonyms: axonal Charcot-Marie-Tooth disease type 2J; Charcot-Marie-Tooth disease type 2 with hearing loss and pupillary abnormalities; Charcot-Marie-Tooth neuropathy type 2J; CMT 2J; CMT2J
Parent terms: is a Charcot-Marie-Tooth disease type 2; is a autosomal dominant disease; is a sensorineural hearing loss
Evidence codes: IEA electronic annotation

Associated genes (1):
- mpz (myelin protein zero): implicated via orthology, IEA based on MPZ (Hsa)
